Organism: Mus musculus
Source: miEAA, GO Annotations indirect mature

microRNAs (6):
mmu-miR-19b-3p, mmu-let-7b-5p, mmu-miR-149-5p, mmu-miR-301b-3p, mmu-miR-24-3p, mmu-miR-24-2-5p

microRNA set: ubiquitin-protein transferase regulator activity (GO:0055106)
